Organism: Mus musculus
Source: Gene Ontology annotations
Aspect: biological process
Evidence codes: IBA biological aspect of ancestor; IDA direct assay; IEA electronic annotation; IGI genetic interaction; IMP mutant phenotype; ISO sequence orthology; ISS sequence or structural similarity

Genes annotated directly (30):
- Tnfsf4 (tumor necrosis factor (ligand) superfamily, member 4): involved in, IDA PMID:9670042
- Gata3 (GATA binding protein 3): acts upstream of or within, IDA PMID:18792410; IMP PMID:20399120
- Nod2 (nucleotide-binding oligomerization domain containing 2): acts upstream of or within, IMP (negatively regulates type II interferon production) PMID:15220916; IMP (negatively regulates type II interferon production) PMID:19139201
- Pglyrp1 (peptidoglycan recognition protein 1): acts upstream of or within, IMP PMID:20709292 | involved in, IEA
- Pglyrp3 (peptidoglycan recognition protein 3): acts upstream of or within, IMP PMID:20709292 | involved in, IEA
- Prnp (prion protein): involved in, IMP PMID:20145049
- Pglyrp2 (peptidoglycan recognition protein 2): acts upstream of or within, IMP PMID:20709292 | involved in, IEA
- Ddit3 (DNA-damage inducible transcript 3): acts upstream of, ISO
- Zc3h12a (zinc finger CCCH type containing 12A): involved in, IDA PMID:21616078
- Cd96 (CD96 antigen): acts upstream of or within, IMP PMID:24658051
- Il10 (interleukin 10): acts upstream of or within, IMP PMID:12452830
- Slamf1 (signaling lymphocytic activation molecule family member 1): involved in, IDA PMID:11477403
- Il33 (interleukin 33): involved in, IGI with Apoe PMID:18268038
- Foxp3 (forkhead box P3): acts upstream of or within, IMP (negatively regulates type II interferon production) PMID:16275384; IDA (negatively regulates type II interferon production) PMID:16769892; IDA (negatively regulates type II interferon production) PMID:17028180 | involved in, IDA PMID:17377532; IMP PMID:18368049; ISS; IEA; 1 more
- Irgm1 (immunity-related GTPase family M member 1): involved in, IMP PMID:18806793
- Nr1h4 (nuclear receptor subfamily 1, group H, member 4): involved in, IMP PMID:18972444; IEA; ISO
- Pglyrp4 (peptidoglycan recognition protein 4): acts upstream of or within, IMP PMID:20709292 | involved in, IEA
- Laptm5 (lysosomal-associated protein transmembrane 5): involved in, IMP (part of helper T cell; part of spleen) PMID:18619870
- Sh2d1b1 (SH2 domain containing 1B1): acts upstream of or within, IMP (negatively regulates type II interferon production) PMID:16127454
- Il1rl1 (interleukin 1 receptor-like 1): involved in, IGI with Apoe PMID:18268038
- Gas6 (growth arrest specific 6): involved in, ISS; IEA; ISO
- Lgals9 (lectin, galactose binding, soluble 9): involved in, IDA PMID:23242525; IMP PMID:23408620; IBA
- Xcl1 (chemokine (C motif) ligand 1): involved in, ISS
- Havcr2 (hepatitis A virus cellular receptor 2): involved in, IMP PMID:14556006; IEA; ISO
- Nlrp6 (NLR family, pyrin domain containing 6): acts upstream of or within, IMP (occurs in natural killer cell; occurs in lung) PMID:30248149
- Scgb1a1 (secretoglobin, family 1A, member 1): acts upstream of or within, IDA (negatively regulates type II interferon production) PMID:15356574
- C1qbp (complement component 1, q subcomponent binding protein): involved in, ISS; ISO
- Il20rb (interleukin 20 receptor beta): acts upstream of or within, IMP (negatively regulates type II interferon production) PMID:19124723
- Tlr4 (toll-like receptor 4): involved in, IMP PMID:20051628
- Cd276 (CD276 antigen): acts upstream of or within, IDA PMID:12925852; IMP PMID:12925852

Genes annotated directly: involved in, ISO (5):
Gimap3, Gimap5, Ifnb1, Vsir, Zfp683

Genes annotated directly: involved in, IEA; ISO (6):
- Axl (AXL receptor tyrosine kinase)
- Cd274 (CD274 antigen)
- Hmgb1 (high mobility group box 1)
- Il36rn (interleukin 36 receptor antagonist)
- Pdcd1lg2 (programmed cell death 1 ligand 2)
- Rara (retinoic acid receptor, alpha)

GO term: negative regulation of type II interferon production
Any process that stops, prevents, or reduces the frequency, rate, or extent of interferon-gamma production. Interferon-gamma is also known as type II interferon.
Identifier: GO:0032689
Synonyms: down regulation of interferon-gamma production; down-regulation of interferon-gamma production; downregulation of interferon-gamma production; negative regulation of interferon-gamma production
Parent terms: is a negative regulation of cytokine production; is a regulation of type II interferon production
Regulates: negatively regulates type II interferon production
